# NoRC complex

Organism: Rattus norvegicus
Source: Gene Ontology annotations
Aspect: cellular component
Evidence codes: IEA electronic annotation; ISO sequence orthology

An ISWI complex that contains an ATPase subunit of the ISWI family (specifically SNF2H in mammals, which contain two ISWI homologs) and a Tip5 homolog. In mammals, NoRC is involved in regulation of transcription from RNAP I and RNA polymerase III promoters.

Genes annotated directly (2):
- Baz2a (bromodomain adjacent to zinc finger domain, 2A): part of, ISO
- Smarca5 (SNF2 related chromatin remodeling ATPase 5): part of, IEA; ISO

Identifier: GO:0090536
Parent terms: is a ISWI-type complex
